Organism: Homo sapiens
Source: Harmonizome dataset WikiPathways Pathways 2024
Set type: pathway
Association: protein-pathway associations from curated pathways
Measurement: association by literature curation

Genes (8):
- G6PD (glucose-6-phosphate dehydrogenase)
- RPE (ribulose-5-phosphate-3-epimerase)
- DERA (deoxyribose-phosphate aldolase)
- TP53 (tumor protein p53)
- RPIA (ribose 5-phosphate isomerase A)
- PRPS1L1 (phosphoribosyl pyrophosphate synthetase 1 like 1)
- PGLS (6-phosphogluconolactonase)
- TALDO1 (transaldolase 1)

Gene set: Pentose phosphate pathway in senescent cells
Link: https://www.wikipathways.org/pathways/WP5043.html
